GOMF_ALANINE_SODIUM_SYMPORTER_ACTIVITY
Homo sapiens, MSigDB 2026.2.Hs, GO molecular function

alanine:sodium symporter activity

Exact source: GO:0015655

Members (7):
SLC38A1, SLC38A2, SLC38A4, SLC38A7, SLC6A15, SLC6A17, SLC6A19
